Relations of Homo sapiens RAB6C in curated interaction databases, through Pathway Commons

RAB6C interacts with APBB2 (IntAct) [PMID 32814053]; CCT2 (BioGRID) [PMID 33961781]; CCT6A (BioGRID) [PMID 33961781]; CCT6B (BioGRID) [PMID 33961781]; GDI1 (BioGRID) [PMID 33961781]; HSPA2 (BioGRID) [PMID 33961781]; ILF2 (BioGRID) [PMID 22939629]; MTARC1 (BioGRID) [PMID 22939629]; RAB10 (IntAct) [PMID 26824392]; RAB12 (IntAct) [PMID 26824392]; RAB6B (IntAct/BioGRID) [PMID 28514442, 33961781]; RAB8A (IntAct) [PMID 26824392].